Organism: Canis lupus familiaris
Source: Gene Ontology annotations
Aspect: biological process
Evidence codes: IEA electronic annotation

Genes annotated directly (1):
- LHX1 (LIM homeobox 1): involved in, IEA

GO term: uterine epithelium development
The progression of an epithelium of the uterus over time from its initial formation to the mature structure. An epithelium is a tissue that covers the internal or external surfaces of an anatomical structure.
Identifier: GO:0035847
Synonyms: uterus epithelial development
Parent terms: is a oviduct epithelium development; part of uterus development
